Organism: Homo sapiens
Source: miEAA, GO Annotations indirect mature

microRNAs (606):
hsa-let-7a-2-3p, hsa-let-7a-5p, hsa-let-7b-5p, hsa-let-7c-3p, hsa-let-7e-5p, hsa-let-7g-3p, hsa-miR-1-3p, hsa-miR-101-3p, hsa-miR-103a-3p, hsa-miR-106a-3p, hsa-miR-106a-5p, hsa-miR-106b-5p, hsa-miR-10a-3p, hsa-miR-10a-5p, hsa-miR-10b-5p, hsa-miR-1180-3p, hsa-miR-1182, hsa-miR-1184, hsa-miR-1199-5p, hsa-miR-1205, hsa-miR-1206, hsa-miR-1207-5p, hsa-miR-1226-3p, hsa-miR-1229-5p, hsa-miR-1233-5p,
hsa-miR-1237-3p, hsa-miR-1237-5p, hsa-miR-124-3p, hsa-miR-124-5p, hsa-miR-1244, hsa-miR-1245a, hsa-miR-1247-3p, hsa-miR-1248, hsa-miR-1249-5p, hsa-miR-1250-3p, hsa-miR-1251-5p, hsa-miR-1252-5p, hsa-miR-1253, hsa-miR-125b-1-3p, hsa-miR-125b-5p, hsa-miR-1260b, hsa-miR-127-3p, hsa-miR-127-5p, hsa-miR-1270, hsa-miR-1271-5p, hsa-miR-1273h-5p, hsa-miR-1277-5p, hsa-miR-1285-5p, hsa-miR-1287-3p, hsa-miR-129-5p,
hsa-miR-1298-5p, hsa-miR-1304-3p, hsa-miR-1306-5p, hsa-miR-130a-3p, hsa-miR-130b-3p, hsa-miR-130b-5p, hsa-miR-132-3p, hsa-miR-1321, hsa-miR-1343-5p, hsa-miR-135a-3p, hsa-miR-138-1-3p, hsa-miR-138-5p, hsa-miR-142-3p, hsa-miR-143-3p, hsa-miR-145-5p, hsa-miR-1468-3p, hsa-miR-146a-5p, hsa-miR-146b-5p, hsa-miR-1470, hsa-miR-147a, hsa-miR-147b-3p, hsa-miR-149-3p, hsa-miR-150-5p, hsa-miR-151a-3p, hsa-miR-152-3p,
hsa-miR-153-5p, hsa-miR-17-3p, hsa-miR-17-5p, hsa-miR-181a-5p, hsa-miR-181b-5p, hsa-miR-181c-5p, hsa-miR-1827, hsa-miR-183-5p, hsa-miR-186-3p, hsa-miR-186-5p, hsa-miR-18a-3p, hsa-miR-18a-5p, hsa-miR-190a-3p, hsa-miR-191-5p, hsa-miR-1910-3p, hsa-miR-1913, hsa-miR-1915-3p, hsa-miR-192-5p, hsa-miR-193a-3p, hsa-miR-193b-3p, hsa-miR-194-3p, hsa-miR-195-5p, hsa-miR-196a-5p, hsa-miR-196b-5p, hsa-miR-197-3p,
hsa-miR-197-5p, hsa-miR-199b-5p, hsa-miR-19a-3p, hsa-miR-19a-5p, hsa-miR-19b-1-5p, hsa-miR-19b-2-5p, hsa-miR-19b-3p, hsa-miR-202-5p, hsa-miR-203a-3p, hsa-miR-203a-5p, hsa-miR-204-5p, hsa-miR-205-5p, hsa-miR-2052, hsa-miR-206, hsa-miR-20a-5p, hsa-miR-20b-5p, hsa-miR-211-5p, hsa-miR-2114-3p, hsa-miR-2115-5p, hsa-miR-2116-5p, hsa-miR-2117, hsa-miR-215-5p, hsa-miR-216a-5p, hsa-miR-216b-5p, hsa-miR-218-5p,
hsa-miR-22-5p, hsa-miR-221-3p, hsa-miR-222-3p, hsa-miR-2276-3p, hsa-miR-23a-3p, hsa-miR-23b-3p, hsa-miR-24-3p, hsa-miR-25-3p, hsa-miR-2681-5p, hsa-miR-26b-5p, hsa-miR-27a-3p, hsa-miR-27a-5p, hsa-miR-27b-3p, hsa-miR-2909, hsa-miR-296-3p, hsa-miR-296-5p, hsa-miR-297, hsa-miR-298, hsa-miR-29a-3p, hsa-miR-29a-5p, hsa-miR-29b-3p, hsa-miR-29c-3p, hsa-miR-301a-3p, hsa-miR-301b-3p, hsa-miR-302a-3p,
hsa-miR-302b-3p, hsa-miR-302c-3p, hsa-miR-302c-5p, hsa-miR-302d-3p, hsa-miR-302e, hsa-miR-30b-3p, hsa-miR-30b-5p, hsa-miR-30c-1-3p, hsa-miR-30c-2-3p, hsa-miR-30c-5p, hsa-miR-31-5p, hsa-miR-3119, hsa-miR-3120-3p, hsa-miR-3120-5p, hsa-miR-3121-3p, hsa-miR-3122, hsa-miR-3124-3p, hsa-miR-3125, hsa-miR-3127-3p, hsa-miR-3132, hsa-miR-3135b, hsa-miR-3140-3p, hsa-miR-3141, hsa-miR-3143, hsa-miR-3150a-3p,
hsa-miR-3150b-3p, hsa-miR-3154, hsa-miR-3158-3p, hsa-miR-3158-5p, hsa-miR-3163, hsa-miR-3173-3p, hsa-miR-3174, hsa-miR-3175, hsa-miR-3177-5p, hsa-miR-3180, hsa-miR-3180-3p, hsa-miR-3180-5p, hsa-miR-3190-3p, hsa-miR-3190-5p, hsa-miR-3192-5p, hsa-miR-3196, hsa-miR-3202, hsa-miR-323a-3p, hsa-miR-324-3p, hsa-miR-324-5p, hsa-miR-328-3p, hsa-miR-331-3p, hsa-miR-335-5p, hsa-miR-337-3p, hsa-miR-338-5p,
hsa-miR-339-5p, hsa-miR-33a-3p, hsa-miR-33a-5p, hsa-miR-33b-5p, hsa-miR-3529-5p, hsa-miR-3609, hsa-miR-3612, hsa-miR-3613-3p, hsa-miR-3622b-5p, hsa-miR-3652, hsa-miR-3658, hsa-miR-365a-3p, hsa-miR-365b-3p, hsa-miR-3662, hsa-miR-3664-5p, hsa-miR-3666, hsa-miR-3667-3p, hsa-miR-3675-3p, hsa-miR-3679-3p, hsa-miR-3680-3p, hsa-miR-3682-5p, hsa-miR-3689a-3p, hsa-miR-3689b-3p, hsa-miR-3689c, hsa-miR-371a-3p,
hsa-miR-371a-5p, hsa-miR-371b-5p, hsa-miR-372-3p, hsa-miR-372-5p, hsa-miR-373-3p, hsa-miR-373-5p, hsa-miR-374a-5p, hsa-miR-375-3p, hsa-miR-379-5p, hsa-miR-382-5p, hsa-miR-383-3p, hsa-miR-3907, hsa-miR-3911, hsa-miR-3913-5p, hsa-miR-3916, hsa-miR-3924, hsa-miR-3928-3p, hsa-miR-3929, hsa-miR-3938, hsa-miR-409-3p, hsa-miR-423-3p, hsa-miR-4255, hsa-miR-4261, hsa-miR-4264, hsa-miR-4270,
hsa-miR-4273, hsa-miR-4284, hsa-miR-4286, hsa-miR-4287, hsa-miR-4292, hsa-miR-4295, hsa-miR-4302, hsa-miR-4311, hsa-miR-4327, hsa-miR-4328, hsa-miR-4329, hsa-miR-4418, hsa-miR-4422, hsa-miR-4428, hsa-miR-4430, hsa-miR-4433b-3p, hsa-miR-4434, hsa-miR-4435, hsa-miR-4438, hsa-miR-4441, hsa-miR-4445-3p, hsa-miR-4446-3p, hsa-miR-4446-5p, hsa-miR-4451, hsa-miR-4453,
hsa-miR-4463, hsa-miR-4469, hsa-miR-4476, hsa-miR-4477a, hsa-miR-4478, hsa-miR-4488, hsa-miR-4492, hsa-miR-4494, hsa-miR-4496, hsa-miR-4498, hsa-miR-4499, hsa-miR-4505, hsa-miR-450a-1-3p, hsa-miR-450b-5p, hsa-miR-4510, hsa-miR-4511, hsa-miR-4514, hsa-miR-4516, hsa-miR-451a, hsa-miR-4522, hsa-miR-4524a-3p, hsa-miR-4524b-3p, hsa-miR-4528, hsa-miR-4529-5p, hsa-miR-4531,
hsa-miR-4533, hsa-miR-4538, hsa-miR-454-3p, hsa-miR-455-3p, hsa-miR-4635, hsa-miR-4639-3p, hsa-miR-4650-3p, hsa-miR-4667-3p, hsa-miR-4667-5p, hsa-miR-4671-3p, hsa-miR-4671-5p, hsa-miR-4676-5p, hsa-miR-4677-5p, hsa-miR-4678, hsa-miR-4683, hsa-miR-4684-3p, hsa-miR-4685-3p, hsa-miR-4685-5p, hsa-miR-4692, hsa-miR-4693-3p, hsa-miR-4694-5p, hsa-miR-4695-3p, hsa-miR-4697-5p, hsa-miR-4700-5p, hsa-miR-4704-3p,
hsa-miR-4706, hsa-miR-4707-5p, hsa-miR-4712-5p, hsa-miR-4716-3p, hsa-miR-4722-5p, hsa-miR-4723-5p, hsa-miR-4726-3p, hsa-miR-4728-5p, hsa-miR-4731-5p, hsa-miR-4736, hsa-miR-4739, hsa-miR-4743-5p, hsa-miR-4749-5p, hsa-miR-4751, hsa-miR-4752, hsa-miR-4753-3p, hsa-miR-4755-5p, hsa-miR-4756-3p, hsa-miR-4756-5p, hsa-miR-4763-3p, hsa-miR-4768-5p, hsa-miR-4771, hsa-miR-4773, hsa-miR-4779, hsa-miR-4780,
hsa-miR-4781-5p, hsa-miR-4784, hsa-miR-4786-3p, hsa-miR-4797-3p, hsa-miR-4803, hsa-miR-485-5p, hsa-miR-488-5p, hsa-miR-492, hsa-miR-493-3p, hsa-miR-493-5p, hsa-miR-495-3p, hsa-miR-498-5p, hsa-miR-5001-3p, hsa-miR-5001-5p, hsa-miR-5002-5p, hsa-miR-5006-3p, hsa-miR-5007-5p, hsa-miR-501-5p, hsa-miR-5011-5p, hsa-miR-504-3p, hsa-miR-504-5p, hsa-miR-507, hsa-miR-5088-3p, hsa-miR-5088-5p, hsa-miR-509-3-5p,
hsa-miR-509-3p, hsa-miR-509-5p, hsa-miR-5090, hsa-miR-5091, hsa-miR-511-3p, hsa-miR-513a-5p, hsa-miR-513c-5p, hsa-miR-514b-5p, hsa-miR-5186, hsa-miR-5193, hsa-miR-5195-3p, hsa-miR-519a-3p, hsa-miR-519b-3p, hsa-miR-519c-3p, hsa-miR-519d-3p, hsa-miR-520a-3p, hsa-miR-520a-5p, hsa-miR-520b-3p, hsa-miR-520c-3p, hsa-miR-520d-3p, hsa-miR-520e-3p, hsa-miR-520g-3p, hsa-miR-520h, hsa-miR-525-5p, hsa-miR-526b-3p,
hsa-miR-526b-5p, hsa-miR-532-5p, hsa-miR-545-3p, hsa-miR-548ah-5p, hsa-miR-548aj-5p, hsa-miR-548al, hsa-miR-548av-3p, hsa-miR-548aw, hsa-miR-548az-5p, hsa-miR-548c-3p, hsa-miR-548f-5p, hsa-miR-548g-5p, hsa-miR-548n, hsa-miR-548p, hsa-miR-548q, hsa-miR-548t-5p, hsa-miR-548x-5p, hsa-miR-550a-5p, hsa-miR-557, hsa-miR-5571-5p, hsa-miR-5581-3p, hsa-miR-5586-3p, hsa-miR-5587-3p, hsa-miR-5587-5p, hsa-miR-562,
hsa-miR-567, hsa-miR-5684, hsa-miR-5688, hsa-miR-5692a, hsa-miR-5696, hsa-miR-5698, hsa-miR-570-3p, hsa-miR-5702, hsa-miR-5703, hsa-miR-5739, hsa-miR-574-5p, hsa-miR-575, hsa-miR-577, hsa-miR-578, hsa-miR-5787, hsa-miR-579-3p, hsa-miR-582-3p, hsa-miR-583, hsa-miR-590-3p, hsa-miR-6077, hsa-miR-6079, hsa-miR-6124, hsa-miR-6127, hsa-miR-6129, hsa-miR-6130,
hsa-miR-6133, hsa-miR-615-3p, hsa-miR-616-5p, hsa-miR-620, hsa-miR-623, hsa-miR-636, hsa-miR-637, hsa-miR-638, hsa-miR-642a-5p, hsa-miR-644a, hsa-miR-645, hsa-miR-6499-3p, hsa-miR-650, hsa-miR-6504-3p, hsa-miR-6510-3p, hsa-miR-6511a-5p, hsa-miR-6513-5p, hsa-miR-652-3p, hsa-miR-657, hsa-miR-659-3p, hsa-miR-664b-3p, hsa-miR-670-5p, hsa-miR-671-5p, hsa-miR-6728-3p, hsa-miR-6731-5p,
hsa-miR-6733-3p, hsa-miR-6734-3p, hsa-miR-6739-3p, hsa-miR-6741-3p, hsa-miR-6743-3p, hsa-miR-6749-3p, hsa-miR-6751-3p, hsa-miR-6753-5p, hsa-miR-6754-5p, hsa-miR-6756-3p, hsa-miR-6756-5p, hsa-miR-676-5p, hsa-miR-6760-5p, hsa-miR-6763-5p, hsa-miR-6764-5p, hsa-miR-6766-5p, hsa-miR-6769a-5p, hsa-miR-6769b-5p, hsa-miR-6770-5p, hsa-miR-6775-5p, hsa-miR-6777-5p, hsa-miR-6778-3p, hsa-miR-6778-5p, hsa-miR-6779-5p, hsa-miR-6780a-5p,
hsa-miR-6784-5p, hsa-miR-6785-5p, hsa-miR-6788-5p, hsa-miR-6791-3p, hsa-miR-6791-5p, hsa-miR-6794-3p, hsa-miR-6794-5p, hsa-miR-6797-5p, hsa-miR-6799-5p, hsa-miR-6800-5p, hsa-miR-6801-3p, hsa-miR-6802-5p, hsa-miR-6804-3p, hsa-miR-6807-5p, hsa-miR-6808-5p, hsa-miR-6809-3p, hsa-miR-6809-5p, hsa-miR-6810-3p, hsa-miR-6811-3p, hsa-miR-6815-5p, hsa-miR-6816-5p, hsa-miR-6817-3p, hsa-miR-6818-5p, hsa-miR-6822-3p, hsa-miR-6823-3p,
hsa-miR-6825-5p, hsa-miR-6826-3p, hsa-miR-6828-5p, hsa-miR-6829-3p, hsa-miR-6829-5p, hsa-miR-6832-3p, hsa-miR-6833-3p, hsa-miR-6833-5p, hsa-miR-6835-3p, hsa-miR-6836-3p, hsa-miR-6837-5p, hsa-miR-6840-3p, hsa-miR-6840-5p, hsa-miR-6845-3p, hsa-miR-6846-5p, hsa-miR-6847-5p, hsa-miR-6848-5p, hsa-miR-6852-5p, hsa-miR-6854-5p, hsa-miR-6859-5p, hsa-miR-6865-5p, hsa-miR-6866-5p, hsa-miR-6867-3p, hsa-miR-6867-5p, hsa-miR-6868-3p,
hsa-miR-6870-3p, hsa-miR-6870-5p, hsa-miR-6872-3p, hsa-miR-6873-3p, hsa-miR-6873-5p, hsa-miR-6875-3p, hsa-miR-6876-5p, hsa-miR-6878-5p, hsa-miR-6883-5p, hsa-miR-6884-5p, hsa-miR-6885-3p, hsa-miR-6888-3p, hsa-miR-6888-5p, hsa-miR-6889-5p, hsa-miR-6890-3p, hsa-miR-6891-5p, hsa-miR-6893-5p, hsa-miR-7-1-3p, hsa-miR-7-2-3p, hsa-miR-7-5p, hsa-miR-7106-5p, hsa-miR-7110-3p, hsa-miR-7111-5p, hsa-miR-7113-3p, hsa-miR-7113-5p,
hsa-miR-7150, hsa-miR-7151-3p, hsa-miR-7153-5p, hsa-miR-7156-5p, hsa-miR-744-5p, hsa-miR-762, hsa-miR-765, hsa-miR-766-5p, hsa-miR-769-5p, hsa-miR-770-5p, hsa-miR-7843-3p, hsa-miR-7850-5p, hsa-miR-7977, hsa-miR-7978, hsa-miR-8079, hsa-miR-8085, hsa-miR-8089, hsa-miR-873-5p, hsa-miR-877-5p, hsa-miR-887-5p, hsa-miR-9-5p, hsa-miR-922, hsa-miR-92a-3p, hsa-miR-92b-3p, hsa-miR-93-5p,
hsa-miR-939-5p, hsa-miR-940, hsa-miR-942-5p, hsa-miR-944, hsa-miR-9500, hsa-miR-96-5p

microRNA set: negative regulation of Wnt signaling pathway (GO:0030178)
